Structure: lung (part 11 of 12)
Species: Mus musculus
Database: Alliance of Genome Resources curated wild-type expression
Identifier: EMAPA:16728
Parent terms: is a organ; part of respiratory system
Child terms with annotated genes: left lung (367); right lung (359); alveolar system (180); lobar bronchus (171); bronchiole (247); lung epithelium (694); lung mesenchyme (456); lung vascular element (201); lung connective tissue (14); lung parenchyma (38); lung rudiment (32); lung lobe (11)
Aspect: anatomical structure
Further genes annotated only to more specific terms: 311

Genes expressed here, continued:
- Slc40a1: (TS28, knock-in reporter); (TS23, RNA in situ) PMID:21267068
- Slc41a1: (TS28, knock-in reporter) PMID:24194600
- Slc43a2: (TS23, RNA in situ) PMID:21267068
- Slc43a3: (TS28, knock-in reporter) PMID:24194600; (TS28, northern) PMID:11704567; 2 more
- Slc44a1: (TS23, RNA in situ) PMID:21267068
- Slc46a3: (TS28, knock-in reporter) PMID:24194600
- Slc47a1: (TS28, RT-PCR) PMID:11161784
- Slc4a1: (TS19, RNA in situ) PMID:15328023
- Slc50a1: (TS28, knock-in reporter) PMID:24194600
- Slc52a3: (TS28, RT-PCR) PMID:26976849
- Slc5a3: (TS22, RNA in situ) PMID:14681479
- Slc5a6: (TS23, RNA in situ) PMID:21267068
- Slc61a1: (TS28, RT-PCR) PMID:27272503
- Slc67a1 (solute carrier family 67 member 1): (TS28, northern) PMID:9499412; (TS22, northern) PMID:9499412
- Slc6a1: (TS22, RNA in situ) PMID:14681479; (TS22, RNA in situ) PMID:17953485
- Slc6a11: (TS28, RT-PCR); (TS23, RNA in situ) PMID:21267068
- Slc6a12: (TS28, RT-PCR)
- Slc6a13: (TS28, RT-PCR)
- Slc6a14: (TS28, northern) PMID:11447016; (TS26, RNA in situ) PMID:11447016
- Slc6a8: (TS22, RNA in situ) PMID:14681479
- Slc6a9: (TS28, RT-PCR); (TS28, knock-in reporter)
- Slc72a1: (TS28, northern) PMID:9299464
- Slc75a1: (TS28, knock-in reporter) PMID:24194600
- Slc7a1: (TS28, RT-PCR) PMID:9334265
- Slc7a14: (TS28, RT-PCR) PMID:24670872
- Slc7a2: (TS28, knock-in reporter) PMID:24194600; (TS28, RT-PCR) PMID:9334265
- Slc7a3: (TS28, RT-PCR) PMID:36528691; (TS23, RNA in situ) PMID:21267068
- Slc7a6os: (TS28, RT-PCR) PMID:15537664
- Slc7a8: (TS28, RT-PCR)
- Slc8a1: (TS28, knock-in reporter) PMID:11344090
- Slc9a1: (TS26, western) PMID:12063300; (TS26, western) PMID:12619893; 3 more
- Slc9a6: (TS28, RT-PCR); (TS28, knock-in reporter)
- Slc9a8: (TS22, RNA in situ) PMID:14681479
- Slc9d1: (TS28, knock-in reporter) PMID:24194600
- Slco2a1: (TS22, RNA in situ) PMID:14681479; (TS22, RNA in situ) PMID:30728831
- Slco4c1 (solute carrier organic anion transporter family, member 4C1): (TS22, RNA in situ) PMID:14681479; (TS23, RNA in situ) PMID:21267068
- Slco5a1: (TS28, RT-PCR) PMID:19043588
- Slit2: (TS21, northern) PMID:12609596; (TS20, northern) PMID:12609596; 7 more
- Slit3: (TS20, northern) PMID:12609596; (TS24, immunohistochemistry) PMID:12609596; 8 more
- Slitrk5: (TS28, northern) PMID:14550773
- Slitrk6: (TS20, RNA in situ) PMID:14643680; (TS26, RT-PCR) PMID:17901120; 2 more
- Slk: (TS28, knock-in reporter) PMID:24868594; (TS28, western) PMID:12480135; 3 more
- Slmap: (TS25, western) PMID:39417621; (TS26, western) PMID:39417621
- Slx9: (TS28, RT-PCR) PMID:12466854; (TS22, RNA in situ) PMID:12466854
- Smad1: (TS23, western) PMID:17823941; (TS23, western) PMID:23466739; 15 more
- Smad2: (TS28, immunohistochemistry) PMID:18095342; (TS25, RT-PCR) PMID:18095342; 18 more
- Smad3: (TS25, western) PMID:18095342; (TS26, western) PMID:18095342; 10 more
- Smad4 (SMAD family member 4): (TS25, RT-PCR) PMID:17823941; (TS25, RT-PCR) PMID:18095342; 18 more
- Smad5: (TS28, immunohistochemistry) PMID:17823941; (TS23, RNA in situ) PMID:21267068; 15 more
- Smad6: (TS27, RT-PCR) PMID:18095342; (TS25, RT-PCR) PMID:18095342; 3 more
- Smad7: (TS27, RT-PCR) PMID:18095342; (TS26, RT-PCR) PMID:18095342; 3 more
- Smad9: (TS27, RT-PCR) PMID:17823941; (TS27, western) PMID:17823941; 8 more
- Smagp: (TS28, RT-PCR) PMID:31202927
- Smap2: (TS28, RT-PCR) PMID:21574244
- Smarca1: (TS21, RNA in situ) PMID:11359880
- Smarca2: (TS28, RT-PCR) PMID:20571081
- Smarca4: (TS23, RNA in situ) PMID:21267068; (TS28, RT-PCR) PMID:20571081; 3 more
- Smarca5: (TS22, RNA in situ) PMID:14681479; (TS28, northern) PMID:11359880; 1 more
- Smarcad1: (TS26, knock-in reporter) PMID:1489724; (TS20, RNA in situ) PMID:1489724; 2 more
- Smarcc1: (TS24, RNA in situ) PMID:11604513; (TS28, western) PMID:18206867
- Smarcd2: (TS28, knock-in reporter) PMID:24194600
- Smarcd3: (TS24, RNA in situ) PMID:14701856; (TS28, RT-PCR) PMID:14701856
- Smc1a: (TS26, western) PMID:34793600; (TS22, RNA in situ) PMID:14681479
- Smc2 (structural maintenance of chromosomes 2): (TS28, RT-PCR); (TS22, RNA in situ) PMID:14681479; 1 more
- Smc3: (TS23, RNA in situ) PMID:21267068; (TS22, RNA in situ) PMID:14681479
- Smc4: (TS22, RNA in situ) PMID:14681479; (TS23, RNA in situ) PMID:21267068
- Smim11: (TS22, RNA in situ) PMID:14681479; (TS22, RNA in situ) PMID:12466854; 2 more
- Smim48: (TS24, RNA in situ) PMID:15226823
- Smim8 (small integral membrane protein 8): (TS28, knock-in reporter) PMID:24194600
- Smn1: (TS28, RT-PCR) PMID:9434164; (TS28, northern) PMID:9070939; 2 more
- Smo (smoothened, frizzled class receptor): (TS25, RT-PCR) PMID:18324732; (TS26, RT-PCR) PMID:18324732; 1 more
- Smoc2 (SPARC related modular calcium binding 2): (TS28, knock-in reporter) PMID:24194600; (TS20, RNA in situ) PMID:17989364; 1 more
- Smpd2: (TS22, RNA in situ) PMID:14681479
- Smpd4: (TS22, RNA in situ) PMID:14681479
- Smpx: (TS22, RNA in situ) PMID:14681479
- Sms: (TS22, RNA in situ) PMID:14681479
- Smtnl2 (smoothelin-like 2): (TS28, RT-PCR) PMID:31202927
- Smu1: (TS24, RNA in situ) PMID:15226823
- Smurf1: (TS18, RT-PCR) PMID:14711801; (TS22, RT-PCR) PMID:14711801; 8 more
- Smurf2: (TS28, knock-in reporter) PMID:24194600
- Smyd1: (TS28, RT-PCR) PMID:20305823
- Smyd2: (TS28, RT-PCR) PMID:20305823; (TS28, northern) PMID:16805913
- Smyd3 (SET and MYND domain containing 3): (TS28, northern) PMID:16805913
- Smyd5: (TS28, RT-PCR) PMID:20305823
- Snai1: (TS17, RNA in situ) PMID:1295727; (TS28, northern) PMID:1483390; 5 more
- Snai2: (TS28, knock-in reporter) PMID:24194600; (TS23, knock-in reporter) PMID:12552634; 5 more
- Snai3: (TS28, northern) PMID:10606664
- Snap25: (TS27, western) PMID:37113766
- Snap47: (TS28, western) PMID:16621800; (TS28, northern) PMID:16621800
- Snapc1: (TS28, knock-in reporter) PMID:24194600
- Snapin (SNAP-associated protein): (TS28, knock-in reporter) PMID:24194600
- Snca: (TS28, northern) PMID:9601701
- Sncg: (TS28, RT-PCR) PMID:18424589
- Sned1: (TS19, knock-in reporter) PMID:33012048; (TS28, northern) PMID:15162516
- Snhg5: (TS28, RT-PCR) PMID:41507385; (TS28, RT-PCR) PMID:24939938; 1 more
- Snhg8: (TS22, RNA in situ) PMID:14681479
- Snrk: (TS28, RT-PCR) PMID:12234663
- Snrnp40: (TS23, RNA in situ) PMID:21267068
- Snrnp70: (TS23, RT-PCR) PMID:21283520; (TS28, RT-PCR) PMID:21283520
- Snrpa1: (TS28, northern) PMID:12036604
- Snw1: (TS23, RNA in situ) PMID:21267068; (TS22, RNA in situ) PMID:14681479
- Snx12: (TS28, western) PMID:22109349
- Snx15: (TS28, RT-PCR) PMID:26115702; (TS28, western) PMID:26115702; 1 more
- Snx18: (TS28, knock-in reporter) PMID:24194600
- Snx22: (TS28, knock-in reporter) PMID:24194600
- Snx27: (TS28, knock-in reporter) PMID:24194600
- Snx3: (TS28, knock-in reporter) PMID:24194600; (TS23, RNA in situ) PMID:23416069
- Snx5: (TS23, RNA in situ) PMID:21267068
- Soat1: (TS22, RNA in situ) PMID:14681479
- Sobp: (TS28, RT-PCR) PMID:18579736
- Socs1: (TS28, knock-in reporter) PMID:24194600
- Socs2: (TS23, RNA in situ) PMID:28705898; (TS28, northern) PMID:11401434; 1 more
- Socs3: (TS28, northern) PMID:9032278
- Socs7: (TS28, northern) PMID:15494444
- Sod1: (TS26, northern) PMID:8165054; (TS22, RNA in situ) PMID:14681479; 12 more
- Sod2: (TS23, RNA in situ) PMID:21267068; (TS22, RNA in situ) PMID:14681479
- Sohlh2: (TS28, RT-PCR) PMID:22805237
- Son: (TS28, RT-PCR) PMID:12466854; (TS22, RNA in situ) PMID:12466854; 1 more
- Sorbs1: (TS23, RNA in situ) PMID:21267068
- Sorcs2: (TS28, northern) PMID:11165493
- Sorl1 (sortilin-related receptor, LDLR class A repeats-containing): (TS28, knock-in reporter) PMID:24194600; (TS28, northern) PMID:9726247; 3 more
- Sort1: (TS24, RNA in situ) PMID:10064893; (TS28, knock-in reporter) PMID:24194600
- Sos1: (TS28, northern) PMID:1631150
- Sos2: (TS28, northern) PMID:1631150
- Sostdc1 (sclerostin domain containing 1): (TS28, knock-in reporter) PMID:23994639; (TS28, knock-in reporter) PMID:24194600; 1 more
- Sox1: (TS28, RT-PCR)
- Sox10 (SRY (sex determining region Y)-box 10): (TS20, RNA in situ) PMID:41155247; (TS28, northern) PMID:10077527; 1 more
- Sox11: (TS22, knock-in reporter) PMID:15254231; (TS28, RT-PCR); 2 more
- Sox12: (TS27, northern) PMID:18403418
- Sox14: (TS28, RT-PCR)
- Sox15: (TS28, RT-PCR)
- Sox17: (TS26, immunohistochemistry) PMID:32001436
- Sox18 (SRY (sex determining region Y)-box 18): (TS28, knock-in reporter) PMID:24194600
- Sox2: (TS23, RNA in situ) PMID:21267068; (TS19, immunohistochemistry) PMID:40177910; 10 more
- Sox2ot: (TS28, RT-PCR) PMID:19767420
- Sox30: (TS21, RT-PCR) PMID:10359848; (TS28, RT-PCR) PMID:24810894
- Sox4: (TS28, RT-PCR); (TS27, northern) PMID:18403418; 2 more
- Sox4os: (TS23, RNA in situ) PMID:26802803
- Sox5 (SRY (sex determining region Y)-box 5): (TS27, northern) PMID:9755172; (TS22, RNA in situ) PMID:14681479
- Sox6: (TS28, northern) PMID:10760285; (TS28, RT-PCR); 1 more
- Sox7: (TS28, RT-PCR)
- Sox8: (TS21, RT-PCR) PMID:10684944; (TS28, RT-PCR); 1 more
- Sox9: (TS26, immunohistochemistry) PMID:36920550; (TS26, immunohistochemistry) PMID:40177910; 24 more
- Sp1: (TS21, RNase protection) PMID:1989904; (TS27, immunohistochemistry) PMID:23558680
- Sp3: (TS27, immunohistochemistry) PMID:23558680
- Sp4: (TS28, northern) PMID:8660867; (TS22, RNA in situ) PMID:8660867
- Sp5: (TS23, RNA in situ) PMID:21267068; (TS22, RNA in situ) PMID:30728831; 1 more
- Spa17: (TS23, RNA in situ) PMID:21267068; (TS28, RT-PCR) PMID:11415432; 1 more
- Spaca9: (TS28, RT-PCR) PMID:27914912; (TS26, RT-PCR) PMID:27914912
- Spag17: (TS28, knock-in reporter) PMID:24194600
- Spag5: (TS22, RNA in situ) PMID:23351521; (TS22, RNA in situ) PMID:14681479; 2 more
- Sparc: (TS27, RNA in situ) PMID:2440898; (TS26, RT-PCR) PMID:37406975; 1 more
- Sparcl1: (TS27, immunohistochemistry) PMID:40118055; (TS27, immunohistochemistry) PMID:39818203; 8 more
- Spast: (TS22, RNA in situ) PMID:14681479
- Spata2: (TS28, knock-in reporter) PMID:24194600
- Spata24: (TS27, western) PMID:19515240; (TS28, knock-in reporter) PMID:24194600; 1 more
- Spata6: (TS28, knock-in reporter) PMID:24194600; (TS28, RT-PCR) PMID:12652657
- Spatc1l: (TS22, RNA in situ) PMID:12466854
- Spcs1: (TS22, RNA in situ) PMID:14681479
- Spcs2: (TS22, RNA in situ) PMID:14681479
- Spdef: (TS22, RNA in situ) PMID:14681479
- Spef1: (TS28, knock-in reporter) PMID:24194600
- Sphk1: (TS28, northern) PMID:10751414
- Sphk2 (sphingosine kinase 2): (TS28, northern) PMID:10751414
- Spi1: (TS28, knock-in reporter) PMID:24194600; (TS22, RNA in situ) PMID:14681479
- Spin1: (TS28, knock-in reporter) PMID:24194600
- Spink8: (TS19, RT-PCR) PMID:19164599; (TS22, RT-PCR) PMID:19164599; 1 more
- Spint1: (TS28, RT-PCR) PMID:20152175
- Spint2: (TS28, RT-PCR) PMID:20152175
- Spire1: (TS28, northern) PMID:20723621
- Spire2 (spire type actin nucleation factor 2): (TS23, RNA in situ) PMID:21267068
- Spmip6: (TS27, RT-PCR) PMID:19213785; (TS18, RT-PCR) PMID:19213785; 8 more
- Spo11: (TS28, RT-PCR) PMID:10534401
- Spon1: (TS28, RT-PCR) PMID:31202927
- Spop: (TS26, RT-PCR) PMID:20811152
- Spp1: (TS26, northern) PMID:3339096; (TS28, knock-in reporter) PMID:24194600; 1 more
- Spred1: (TS20, RNA in situ) PMID:28705898; (TS23, RNA in situ) PMID:28705898
- Spred2: (TS20, RNA in situ) PMID:28705898; (TS23, RNA in situ) PMID:28705898; 1 more
- Sprr1a: (TS22, RNA in situ) PMID:14681479
- Sprr3: (TS28, knock-in reporter) PMID:24194600
- Spry1 (sprouty RTK signaling antagonist 1): (TS28, northern) PMID:10498682; (TS28, northern) PMID:12882970
- Spry2: (TS28, northern) PMID:10074434; (TS28, northern) PMID:10498682; 7 more
- Spry4: (TS28, knock-in reporter) PMID:29964027; (TS26, RT-PCR) PMID:31291246; 2 more
- Sptbn1: (TS24, knock-in reporter) PMID:24064296
- Sptlc2: (TS22, RNA in situ) PMID:14681479
- Sqle: (TS28, RT-PCR)
- Sqstm1: (TS28, RT-PCR)
- Src: (TS28, RT-PCR)
- Srcin1: (TS28, knock-in reporter) PMID:24194600
- Srd5a3: (TS28, knock-in reporter) PMID:24194600
- Srebf1: (TS23, RNA in situ) PMID:21267068; (TS22, RNA in situ) PMID:14681479
- Srf (serum response factor): (TS28, northern) PMID:9218459; (TS19, RNA in situ) PMID:9218459
- Srgap1: (TS28, northern) PMID:11672528
- Srgap2 (SLIT-ROBO Rho GTPase activating protein 2): (TS28, northern) PMID:11672528
- Srgn (serglycin): (TS26, RNA in situ) PMID:40118055
- Srm: (TS22, RNA in situ) PMID:14681479
- Srms: (TS28, RT-PCR)
- Srp9 (signal recognition particle 9): (TS28, knock-in reporter) PMID:24194600
- Srpk1: (TS22, RNA in situ) PMID:14681479
- Srprb: (TS28, knock-in reporter) PMID:24194600
- Srrt: (TS28, RT-PCR) PMID:18086880; (TS28, northern) PMID:18086880
- Srsf2: (TS28, northern) PMID:11101696
- Ssb: (TS28, northern) PMID:16449655
- Ssbp2: (TS28, knock-in reporter) PMID:24194600
- Ssc5d: (TS28, RT-PCR) PMID:21217009
- Sst: (TS28, RT-PCR); (TS28, knock-in reporter) PMID:24194600
- Sstr1: (TS28, RT-PCR)
- Sstr3 (somatostatin receptor 3): (TS28, RT-PCR)
- Sstr4: (TS28, RT-PCR)
- St14: (TS28, RT-PCR) PMID:20152175; (TS23, RNA in situ) PMID:21267068
- St3gal2 (ST3 beta-galactoside alpha-2,3-sialyltransferase 2): (TS28, RT-PCR) PMID:10381338
- St3gal3: (TS28, RT-PCR) PMID:10381338; (TS23, RNA in situ) PMID:10403125
- St3gal4: (TS22, RNA in situ) PMID:14681479; (TS28, RT-PCR) PMID:10381338
- St3gal5: (TS21, RNA in situ) PMID:11059835; (TS28, RT-PCR) PMID:10381338; 2 more
- St6gal1: (TS22, RNA in situ) PMID:14681479; (TS28, RT-PCR) PMID:12966079; 1 more
- St6gal2 (beta galactoside alpha 2,6 sialyltransferase 2): (TS28, RT-PCR) PMID:12966079
- St6galnac2: (TS28, RT-PCR) PMID:10381338
- St6galnac3 (ST6 (alpha-N-acetyl-neuraminyl-2,3-beta-galactosyl-1,3)-N-acetylgalactosaminide alpha-2,6-sialyltransferase 3): (TS28, RT-PCR) PMID:10381338; (TS28, RT-PCR) PMID:10207017
- St6galnac4: (TS28, northern) PMID:10207017; (TS28, RT-PCR) PMID:10381338; 1 more
- St6galnac5: (TS22, RNA in situ) PMID:14681479
- St7l: (TS28, RT-PCR) PMID:12060862
- St8sia1: (TS28, RT-PCR)
- St8sia2: (TS18, RNA in situ) PMID:9499389; (TS28, northern) PMID:7875291; 1 more
- St8sia4: (TS28, RT-PCR) PMID:10381338; (TS28, northern) PMID:8690732; 3 more
- Stag1: (TS22, RNA in situ) PMID:14681479
- Stam2 (signal transducing adaptor molecule (SH3 domain and ITAM motif) 2): (TS25, knock-in reporter) PMID:22143071; (TS26, knock-in reporter) PMID:22143071; 4 more
- Stambp: (TS28, knock-in reporter) PMID:24194600
- Stard10 (StAR related lipid transfer domain containing 10): (TS27, RT-PCR) PMID:26048993; (TS28, immunohistochemistry) PMID:26048993; 10 more
- Stard7: (TS21, RT-PCR) PMID:26048993; (TS28, RT-PCR) PMID:26048993; 8 more
- Stat1: (TS28, RT-PCR)
- Stat3: (TS28, western) PMID:22194995; (TS20, RT-PCR) PMID:19559694; 10 more
- Stat5a: (TS28, RT-PCR)
- Stat5b: (TS28, RT-PCR)
- Stc1: (TS26, northern) PMID:11146507; (TS28, northern) PMID:9794484
- Steap2: (TS28, knock-in reporter) PMID:24194600
- Steap3: (TS28, knock-in reporter) PMID:24194600; (TS17, western) PMID:40468068
- Stil: (TS22, RNA in situ) PMID:14681479
- Stim1: (TS21, RT-PCR) PMID:9680387; (TS28, RT-PCR) PMID:27399837
- Stim2: (TS28, knock-in reporter) PMID:24194600
- Stimate: (TS28, RT-PCR) PMID:27399837
- Stip1 (stress-induced phosphoprotein 1): (TS22, immunohistochemistry) PMID:19760599; (TS26, immunohistochemistry) PMID:19760599
- Stk10 (serine/threonine kinase 10): (TS28, northern) PMID:8956278
- Stk16: (TS28, northern) PMID:9712705; (TS28, northern) PMID:9817935; 2 more
- Stk17b: (TS28, RNA in situ) PMID:16517594
- Stk25: (TS22, RNA in situ) PMID:14681479
- Stk26: (TS22, RNA in situ) PMID:14681479
- Stk3: (TS26, western) PMID:25912685; (TS28, western) PMID:25912685; 2 more
- Stk36 (serine/threonine kinase 36): (TS28, northern) PMID:18600476
- Stk38: (TS28, knock-in reporter) PMID:24194600; (TS22, RNA in situ) PMID:14681479
- Stk40: (TS26, western) PMID:27899448
- Stmn3: (TS22, RNA in situ) PMID:14681479
- Stmn4: (TS22, RNA in situ) PMID:14681479
- Stox2: (TS28, knock-in reporter) PMID:24194600
- Stra6: (TS28, northern) PMID:9203140; (TS20, RNA in situ) PMID:28705898; 1 more
- Strap: (TS28, northern) PMID:9856985; (TS23, RNA in situ) PMID:21267068
- Strn3: (TS28, knock-in reporter) PMID:24194600
- Strn4: (TS28, knock-in reporter) PMID:24194600
- Stx16: (TS28, knock-in reporter) PMID:24194600
- Stx19: (TS28, knock-in reporter) PMID:24194600; (TS28, western) PMID:16420529
- Stx1a: (TS22, RNA in situ) PMID:30728831
- Stx2: (TS28, knock-in reporter) PMID:24194600; (TS25, western) PMID:1581962
- Stx3 (syntaxin 3): (TS28, knock-in reporter) PMID:24194600
- Stxbp1: (TS28, knock-in reporter) PMID:24194600
- Styxl2: (TS28, western) PMID:38829202
- Sucla2: (TS22, RNA in situ) PMID:17626619; (TS22, RNA in situ) PMID:14681479
- Suclg1: (TS22, RNA in situ) PMID:14681479; (TS22, RNA in situ) PMID:17626619
- Suclg2: (TS22, RNA in situ) PMID:14681479; (TS22, RNA in situ) PMID:17626619; 1 more
- Suco: (TS28, northern) PMID:20440000
- Sufu (SUFU negative regulator of hedgehog signaling): (TS28, northern) PMID:10433824; (TS28, northern) PMID:10531011; 2 more
- Sugt1: (TS28, knock-in reporter) PMID:24194600
- Sulf1: (TS22, RNA in situ) PMID:17116694; (TS28, RT-PCR) PMID:17593974; 3 more
- Sulf2 (sulfatase 2): (TS28, RT-PCR) PMID:17593974; (TS28, RT-PCR) PMID:17116694
- Sult2a1: (TS28, RT-PCR) PMID:12639899
- Sult2b1 (sulfotransferase family, cytosolic, 2B, member 1): (TS22, RNA in situ) PMID:14681479; (TS28, RT-PCR) PMID:12639899
- Sumo1: (TS28, knock-in reporter) PMID:24194600
- Sumo3: (TS28, RT-PCR) PMID:12466854
- Sun2: (TS28, knock-in reporter) PMID:24194600
- Suox: (TS22, RNA in situ) PMID:14681479
- Supt16: (TS23, RNA in situ) PMID:21267068; (TS24, RNA in situ) PMID:15226823; 1 more
- Supt4a: (TS28, northern) PMID:8786137
- Supt6: (TS28, northern) PMID:8786132
- Supv3l1: (TS28, knock-in reporter) PMID:19937380
- Susd6: (TS28, knock-in reporter) PMID:24194600
- Suv39h1: (TS28, northern) PMID:11094092; (TS22, RNA in situ) PMID:14681479
- Suv39h2: (TS22, RNA in situ) PMID:14681479; (TS28, northern) PMID:11094092
- Suz12: (TS22, knock-in reporter) PMID:19535498; (TS22, RNA in situ) PMID:19535498
- Sv2a: (TS22, RNA in situ) PMID:14681479
- Svep1: (TS23, western) PMID:22654117; (TS28, knock-in reporter) PMID:24194600
- Svop: (TS22, RNA in situ) PMID:14681479
- Sycp3: (TS22, RT-PCR) PMID:16850184
- Syn3: (TS28, knock-in reporter) PMID:24194600
- Syncrip: (TS25, western) PMID:22357624; (TS22, RNA in situ) PMID:14681479; 1 more
- Syne2: (TS22, RNA in situ) PMID:14681479
- Syne3: (TS28, knock-in reporter) PMID:24194600
- Syngr1: (TS28, RNA in situ) PMID:9760194; (TS28, northern) PMID:9760194
- Syngr2: (TS28, northern) PMID:9760194
- Synj1: (TS22, RNA in situ) PMID:14681479; (TS28, RT-PCR) PMID:12466854
- Synj2: (TS28, RT-PCR) PMID:9442075
- Synm: (TS28, knock-in reporter) PMID:24194600
- Syt1: (TS22, RNA in situ) PMID:14681479
- Syt11: (TS22, RNA in situ) PMID:14681479
- Syt13: (TS22, RNA in situ) PMID:14681479; (TS28, RT-PCR) PMID:11171101
- Syt15: (TS28, RT-PCR) PMID:12788067
- Syt3: (TS22, RNA in situ) PMID:14681479
- Syt7: (TS22, RNA in situ) PMID:14681479
- Syt9 (synaptotagmin IX): (TS21, RT-PCR) PMID:17431699
- Sytl1 (synaptotagmin-like 1): (TS28, RT-PCR) PMID:11243866
- Sytl2 (synaptotagmin-like 2): (TS28, RT-PCR) PMID:11327731; (TS28, RT-PCR) PMID:11243866
- Sytl3: (TS28, RT-PCR) PMID:11243866; (TS28, RT-PCR) PMID:11327731
- Szt2: (TS28, northern) PMID:19624305
- T: (TS19, RT-PCR) PMID:19998061; (TS17, RT-PCR) PMID:19998061; 2 more
- Taar2: (TS28, knock-in reporter) PMID:24194600
- Tab2: (TS22, RNA in situ) PMID:14681479; (TS28, northern) PMID:12556483
- Tab3: (TS21, RT-PCR) PMID:17431699
- Tac2: (TS28, RT-PCR)
- Tac4: (TS28, RT-PCR) PMID:12383518
- Tacc1: (TS24, immunohistochemistry) PMID:16496324; (TS22, immunohistochemistry) PMID:16496324; 2 more
- Tacc2: (TS28, northern) PMID:11847113
- Tacc3: (TS21, RNA in situ) PMID:11025203; (TS28, northern) PMID:11847113
- Taco1: (TS23, RNA in situ) PMID:21267068
- Tacr1 (tachykinin receptor 1): (TS22, RNA in situ) PMID:14681479
- Tacr3: (TS22, RNA in situ) PMID:14681479
- Tada1 (transcriptional adaptor 1): (TS28, knock-in reporter) PMID:24194600
- Taf1: (TS28, RT-PCR) PMID:22842574
- Taf15: (TS28, western) PMID:11422378
- Taf1d: (TS22, RNA in situ) PMID:14681479
- Taf3: (TS22, RNA in situ) PMID:14681479
- Tafa1 (TAFA chemokine like family member 1): (TS28, knock-in reporter) PMID:24194600
- Tafazzin: (TS22, RNA in situ) PMID:14681479
- Tagln: (TS20, western) PMID:9636077; (TS26, RT-PCR) PMID:28827394; 10 more
- Tagln2: (TS22, RNA in situ) PMID:12049783; (TS26, RNA in situ) PMID:12049783; 3 more
- Tal1: (TS22, immunohistochemistry) PMID:8118024
- Taldo1 (transaldolase 1): (TS22, RNA in situ) PMID:14681479
- Tango2: (TS21, RNA in situ) PMID:8268909; (TS28, RT-PCR) PMID:14614146
- Tank: (TS28, RT-PCR)
- Tapt1: (TS28, RT-PCR) PMID:17151244
- Tardbp: (TS28, western) PMID:20040602; (TS28, western) PMID:20198480; 1 more
- Tars1 (threonyl-tRNA synthetase 1): (TS22, RNA in situ) PMID:14681479
- Tars3: (TS22, RNA in situ) PMID:14681479
- Tbc1d24: (TS28, RT-PCR) PMID:26668325
- Tbc1d4: (TS28, northern) PMID:11829485
- Tbcb: (TS28, northern) PMID:17217416
- Tbce: (TS23, RNA in situ) PMID:21267068
- Tbck: (TS28, knock-in reporter) PMID:24194600
- Tbk1: (TS22, RNA in situ) PMID:14681479
- Tbp: (TS28, RT-PCR) PMID:19200403; (TS28, RT-PCR) PMID:16412700
- Tbpl1: (TS28, RT-PCR) PMID:16412700
- Tbr1: (TS22, RNA in situ) PMID:14681479
- Tbrg1 (transforming growth factor beta regulated gene 1): (TS28, northern) PMID:7654366
- Tbx1: (TS20, RNA in situ) PMID:12915323; (TS28, northern) PMID:11412027; 2 more
- Tbx2: (TS28, northern) PMID:7920656; (TS23, RNA in situ) PMID:15136151
- Tbx3: (TS24, RT-PCR) PMID:23341776; (TS22, RT-PCR) PMID:23341776; 2 more
- Tbx3os1: (TS28, RT-PCR) PMID:29716997
- Tbx4: (TS20, RT-PCR) PMID:23836893; (TS28, knock-in reporter) PMID:24194600; 4 more
- Tbx5: (TS23, RNA in situ) PMID:15136151; (TS23, RNA in situ) PMID:21267068; 1 more
- Tbxa2r: (TS28, RT-PCR)
- Tbxas1 (thromboxane A synthase 1, platelet): (TS28, RT-PCR) PMID:12745259
- Tcaf2: (TS23, RNA in situ) PMID:21267068
- Tcaim (T cell activation inhibitor, mitochondrial): (TS28, knock-in reporter) PMID:24194600
- Tcea1: (TS28, northern) PMID:9685180
- Tceal1: (TS21, RNA in situ) PMID:33100228
- Tceal3: (TS21, RNA in situ) PMID:33100228
- Tceal5: (TS21, RNA in situ) PMID:33100228
- Tceal8: (TS21, RNA in situ) PMID:33100228
- Tceal9: (TS21, RNA in situ) PMID:33100228
- Tcf12: (TS22, RNA in situ) PMID:14681479
- Tcf19: (TS28, RT-PCR) PMID:23860123
- Tcf20: (TS28, northern) PMID:10849425
- Tcf21: (TS21, RNA in situ) PMID:11287187; (TS21, RNA in situ) PMID:9545526; 12 more
- Tcf25: (TS24, northern) PMID:12107429; (TS22, northern) PMID:12107429; 1 more
- Tcf3: (TS28, RT-PCR) PMID:8001125
- Tcf4: (TS22, RNA in situ) PMID:14681479; (TS23, RNA in situ) PMID:21267068; 1 more
- Tcf7: (TS22, RNA in situ) PMID:14681479; (TS23, RNA in situ) PMID:28705898; 2 more
- Tcf7l1: (TS22, RNA in situ) PMID:14681479; (TS28, RT-PCR) PMID:22573616; 1 more
- Tcf7l2: (TS28, northern) PMID:9784592; (TS28, northern) PMID:9880534; 4 more
- Tcirg1: (TS28, RT-PCR) PMID:10702241; (TS28, northern) PMID:10722719; 2 more
- Tcn2: (TS26, RNA in situ) PMID:40118055
- Tcof1: (TS28, northern) PMID:9299440
- Tcp1: (TS28, northern) PMID:1383093
- Tcra: (TS28, RT-PCR) PMID:2052354
- Tcrd: (TS28, RT-PCR) PMID:2052354
- Tdg: (TS22, RNA in situ) PMID:9794235; (TS26, RNA in situ) PMID:9794235
- Tdp2: (TS23, RNA in situ) PMID:10764746; (TS28, northern) PMID:10764746
- Tdrd12: (TS28, northern) PMID:12787504
- Tead1: (TS28, northern) PMID:9169843; (TS28, RT-PCR) PMID:9169843; 2 more
- Tead2 (TEA domain family member 2): (TS28, RT-PCR) PMID:9169843; (TS23, RNA in situ) PMID:9671946; 5 more
- Tead3: (TS28, RT-PCR) PMID:9169843; (TS28, northern) PMID:9502435; 3 more
- Tead4 (TEA domain family member 4): (TS23, RNA in situ) PMID:8702974; (TS28, RT-PCR) PMID:8631987; 4 more
- Tec: (TS24, RNase protection) PMID:10343129; (TS22, RNA in situ) PMID:9419413; 1 more
- Tecr: (TS22, RNA in situ) PMID:14681479
- Tek: (TS21, RT-PCR) PMID:12554357; (TS28, RT-PCR) PMID:12554357; 12 more
- Tekt1: (TS21, RT-PCR) PMID:19213785; (TS22, RT-PCR) PMID:19213785; 9 more
- Telo2: (TS28, RT-PCR) PMID:18160036
- Tenm1: (TS22, RNA in situ) PMID:14681479
- Tent4a: (TS28, knock-in reporter) PMID:24194600
- Tert: (TS28, RNase protection) PMID:9582020; (TS27, RNase protection) PMID:9582020
- Tes: (TS15, knock-in reporter) PMID:17937400
- Tesc: (TS24, RT-PCR) PMID:19345287
- Tesk2: (TS22, RNA in situ) PMID:14681479
- Tesmin: (TS28, RT-PCR) PMID:14648882
- Tet1: (TS28, RT-PCR) PMID:20639862
- Tet2: (TS28, RT-PCR) PMID:20639862
- Tet3 (tet methylcytosine dioxygenase 3): (TS28, RT-PCR) PMID:20639862
- Tex2 (testis expressed gene 2): (TS28, knock-in reporter) PMID:24194600
- Tex38: (TS23, RNA in situ) PMID:21267068
- Tfap2a: (TS21, RNase protection) PMID:1989904
- Tfap4: (TS28, northern) PMID:16924111; (TS28, western) PMID:16924111
- Tfb2m: (TS28, RT-PCR)
- Tfcp2: (TS28, RT-PCR) PMID:8157699; (TS28, western) PMID:8157699
- Tfdp1 (transcription factor Dp 1): (TS28, northern) PMID:9000141; (TS20, RNA in situ) PMID:9000141; 6 more
- Tfdp2 (transcription factor Dp 2): (TS28, northern) PMID:9000141; (TS23, western) PMID:15282318
- Tfe3: (TS28, RT-PCR) PMID:12652657
- Tfeb: (TS28, northern) PMID:9806910
- Tff2: (TS28, RT-PCR) PMID:12466854
- Tfpi: (TS28, northern) PMID:9974373
- Tfpi2: (TS28, northern) PMID:8945635
- Tfrc: (TS17, western) PMID:40468068
- Tgds (TDP-glucose 4,6-dehydratase): (TS22, RNA in situ) PMID:14681479
- Tgfa: (TS24, RT-PCR) PMID:18069687; (TS28, northern) PMID:8877107; 5 more
- Tgfb1: (TS25, RT-PCR) PMID:18639653; (TS25, RT-PCR) PMID:28811219; 14 more
- Tgfb2: (TS24, western) PMID:27215389; (TS26, RT-PCR) PMID:18358466; 13 more
- Tgfb3 (transforming growth factor, beta 3): (TS26, northern) PMID:2206556; (TS22, RNA in situ) PMID:1707784; 12 more
- Tgfbi (transforming growth factor, beta induced): (TS20, RNA in situ) PMID:10913330; (TS26, RNA in situ) PMID:34927678; 9 more
- Tgfbr1: (TS23, RT-PCR) PMID:18095342; (TS28, knock-in reporter); 18 more
- Tgfbr2 (transforming growth factor, beta receptor II): (TS23, RT-PCR) PMID:18095342; (TS28, RNase protection) PMID:8541216; 17 more
- Tgfbr3: (TS25, RT-PCR) PMID:18095342; (TS28, RT-PCR) PMID:18095342; 4 more
- Tgfbrap1: (TS28, northern) PMID:20961651
- Tgif1: (TS28, RT-PCR) PMID:15749073; (TS28, northern) PMID:8901052; 4 more
- Tgif2: (TS20, RNA in situ) PMID:15749073; (TS26, RT-PCR) PMID:15749073; 5 more
- Tgm2: (TS22, RNA in situ) PMID:14681479; (TS26, immunohistochemistry) PMID:23896968; 4 more
- Tgm3: (TS22, RT-PCR) PMID:15740639; (TS21, RNA in situ) PMID:15740639; 7 more
- Tgs1 (trimethylguanosine synthase 1): (TS24, immunohistochemistry) PMID:22982455
- Tha1: (TS28, RT-PCR) PMID:15757516
- Thbd: (TS23, RNA in situ) PMID:21267068; (TS24, immunohistochemistry) PMID:28306049; 9 more
- Thbs1: (TS26, northern) PMID:1371115; (TS28, northern) PMID:1371115; 3 more
- Thbs2: (TS28, northern) PMID:1371115; (TS24, RNA in situ) PMID:8400410; 3 more
- Thbs3 (thrombospondin 3): (TS26, RNA in situ) PMID:8288588; (TS22, RNA in situ) PMID:8288588; 1 more
- Thbs4: (TS28, RT-PCR)
- Thra: (TS28, knock-in reporter) PMID:24194600; (TS26, northern) PMID:9859898; 2 more
- Thrb: (TS26, northern) PMID:9859898; (TS24, northern) PMID:9859898
- Thrsp (thyroid hormone responsive): (TS22, RNA in situ) PMID:14681479
- Thsd1: (TS28, knock-in reporter) PMID:24194600; (TS28, RT-PCR) PMID:16455951; 1 more
- Thtpa: (TS22, RNA in situ) PMID:14681479
- Tia1: (TS22, RNA in situ) PMID:8759725; (TS24, RNA in situ) PMID:8759725; 2 more
- Tiam2: (TS28, northern) PMID:10364228
- Tie1: (TS28, RT-PCR) PMID:12554357; (TS20, RT-PCR) PMID:12554357; 8 more
- Timd4: (TS20, RT-PCR) PMID:24316337
- Timeless: (TS26, immunohistochemistry) PMID:12950082; (TS26, northern) PMID:12950082; 9 more
- Timm22: (TS28, knock-in reporter) PMID:24194600
- Timm50 (translocase of inner mitochondrial membrane 50): (TS23, RNA in situ) PMID:21267068
- Timp1: (TS28, RT-PCR) PMID:36920550; (TS28, RT-PCR) PMID:18639653; 7 more
- Timp2 (tissue inhibitor of metalloproteinase 2): (TS28, RT-PCR) PMID:16985004; (TS28, RT-PCR) PMID:18639653; 8 more
- Timp3: (TS28, knock-in reporter) PMID:24194600; (TS23, RT-PCR) PMID:18639653; 6 more
- Tinag: (TS23, RNA in situ) PMID:21267068; (TS27, northern) PMID:10500175
- Tipin: (TS22, RNA in situ) PMID:12875843
- Tiprl: (TS28, knock-in reporter) PMID:24194600
- Tjp1: (TS22, immunohistochemistry) PMID:16538658; (TS28, western) PMID:9169849; 1 more
- Tjp2: (TS28, western) PMID:18817772
- Tk1: (TS22, RNA in situ) PMID:14681479
- Tkt (transketolase): (TS22, RNA in situ) PMID:14681479; (TS28, western) PMID:8969223; 2 more
- Tldc2: (TS28, RT-PCR) PMID:26668325
- Tle1: (TS22, RNA in situ) PMID:14681479
- Tle2: (TS17, RNA in situ) PMID:21924257; (TS22, RNA in situ) PMID:14681479; 3 more
- Tle3: (TS24, RNA in situ) PMID:8989517; (TS22, RNA in situ) PMID:14681479
- Tle5: (TS23, RNA in situ) PMID:21267068; (TS28, northern) PMID:7916324; 2 more
- Tle6: (TS28, northern) PMID:11486032
- Tlk1: (TS28, knock-in reporter) PMID:24194600
- Tlk2: (TS28, northern) PMID:10455159
- Tlnrd1: (TS28, northern) PMID:11247670
- Tlr2: (TS28, RT-PCR)
- Tm4sf20: (TS23, RNA in situ) PMID:21267068
- Tm4sf4: (TS28, knock-in reporter) PMID:24194600
- Tm9sf1: (TS28, western) PMID:38719197
- Tm9sf2: (TS28, western) PMID:38719197; (TS28, northern) PMID:12433684
- Tm9sf3: (TS28, western) PMID:38719197
- Tm9sf4: (TS28, western) PMID:38719197
- Tmcc3: (TS22, RNA in situ) PMID:27697108; (TS20, RNA in situ) PMID:27697108
- Tmco6: (TS28, knock-in reporter) PMID:24194600
- Tmed10: (TS28, knock-in reporter) PMID:24194600
- Tmed2: (TS28, RT-PCR) PMID:36627242
- Tmed3: (TS28, knock-in reporter) PMID:24194600
- Tmeff1: (TS22, RNA in situ) PMID:14681479
